# Notch signaling pathway (GO:0007219)

Organism: Caenorhabditis elegans
Source: WormEnrichr library GO Biological Process AutoRIF
Set type: genes linked to the term through PubMed papers that mention both

Genes (153):
alfa-1, alx-1, apx-1, ark-1, atg-16.2, bar-1, bre-5, bro-1, cdk-4, cdk-8, cdt-1, cdt-2, ced-13, ceh-13, ceh-20, cic-1, cog-1, cul-1, cul-4, cwn-1, cwn-2, cyb-3, cyd-1, cye-1, daf-12,
daf-15, daf-16, daf-18, daf-2, daf-3, daf-5, daf-7, dbl-1, ddb-1, dig-1, dlk-1, dpy-22, dsl-1, dsl-3, egl-1, egl-15, egl-17, egl-20, egl-38, egl-4, ego-1, ego-2, elt-2, eor-1, eor-2,
F15E6.3, F46C5.9, farl-11, fbf-1, fbf-2, fem-1, fem-2, fem-3, gap-3, gbb-2, gld-1, gld-2, gld-3, glp-1, hecd-1, her-1, him-3, hlh-25, hlh-6, hop-1, ife-1, iffb-1, igdb-2, ins-3, ins-33,
ipp-5, kin-10, kri-1, lag-1, lag-2, let-19, let-23, let-363, let-502, let-60, let-765, lig-4, lin-1, lin-11, lin-12, lin-14, lin-17, lin-18, lin-25, lin-29, lin-3, lin-31, lin-35, lin-39, lin-42,
lin-44, lin-45, lip-1, lst-1, mab-5, madd-2, mdt-29, mig-1, mom-2, mom-5, mpk-1, nos-3, osm-11, osm-7, pax-2, pha-4, pro-2, puf-8, rnp-8, rsks-1, sao-1, sel-1, sel-10, sel-12, sel-2,
sel-7, sel-8, sem-4, sem-5, sfa-1, skn-1, skp-1, skr-1, sma-9, spr-1, spr-5, sqv-7, sup-17, sur-2, sygl-1, tbx-37, tbx-38, teg-1, teg-4, tra-2, tsp-12, tsp-14, uaf-1, unc-129, unc-130,
unc-2, unc-40, wwp-1
